GO term: collagen type VI trimer
Species: Homo sapiens
Database: Gene Ontology annotations
Description: A collagen heterotrimer containing type VI alpha chains in alpha1(VI)alpha2(VI)alpha3(VI) trimers; type VI collagen triple helices associate to form beaded fibrils.
Identifier: GO:0005589
Parent terms: is a von-Willerbrand-factor-A-domain-rich collagen trimer; is a extracellular protein-containing complex; part of collagen beaded filament
Aspect: cellular component
Evidence codes: IEA electronic annotation; NAS non-traceable author statement; TAS traceable author statement

Genes annotated directly (5):
- COL6A3 (collagen type VI alpha 3 chain): part of, TAS PMID:23869615; TAS PMID:8782832; IEA
- COL6A5 (collagen type VI alpha 5 chain): part of, TAS PMID:23869615; IEA
- COL6A2 (collagen type VI alpha 2 chain): part of, TAS PMID:23869615; IEA
- COL6A6 (collagen type VI alpha 6 chain): part of, TAS PMID:23869615; IEA
- COL6A1 (collagen type VI alpha 1 chain): part of, TAS PMID:23869615; NAS PMID:2551668; IEA
